Organism: Arabidopsis thaliana
Source: Gene Ontology annotations
Aspect: biological process
Evidence codes: IBA biological aspect of ancestor; IEA electronic annotation

Genes annotated directly (1):
- NAF1: involved in, IEA; IBA

GO term: box H/ACA snoRNP assembly
The aggregation, arrangement and bonding together of proteins and a box H/ACA snoRNA to form a box H/ACA small nucleolar ribonucleoprotein (snoRNP) complex.
Identifier: GO:0000493
Synonyms: box H/ACA small nucleolar ribonucleoprotein complex assembly
Parent terms: is a small nucleolar ribonucleoprotein complex assembly
